ZNF12 (zinc finger protein 12)
Homo sapiens, ChEA3 tissue library, brain

Content: genes co-expressed with the factor in samples of this tissue

Co-expressed genes (300):
ARMC8P1, MORF4L1P6, RP11-308N19.5, NFU1P2, HMGN2P20, RP11-75A9.3, EGFEM1P, MYH7, PPIP5K2, SRSF3, MTCO2P27, CT55, STT3A, PHIP, LDHAL6CP, RP11-851M3.1, CYP2A6, TRMT112P7, N4BP2, UHRF2, HAT1, REXO1L1P, MT-CYB, ORC4, MORF4L1,
ZNF224, CHD9, CA12, ZNF658, ZSCAN30, MPPED2, ZNF625-ZNF20, PARP15, CSNK1A1, SEMA6D, REV3L, RP11-49C9.2, RP11-409K20.7, ASTN2, MLLT10P1, RP11-572P18.1, DPY19L4, ETV4, ABCC9, THUMPD1, SRSF6, TTC3, PRH1, WTAP, SLC35G2,
SFT2D2, COPB1, TECRL, HTRA4, TASOR, EFHC1, TMTC3, NPAP1, ZNF184, ZNF518A, MARCKS, AC007000.10, MORC4, CAND1, RDH16, CAMK2D, PTPN20, OPHN1, TRIB2, RESF1, S100PBP, ANKRD10, EMC2, SNRPGP10, CYSLTR1,
RBPJ, CLN5, WSB1, PDS5B, TRAPPC3L, AKR1B15, UGGT2, APOL4, RANBP17, ACSM2B, DTWD1, CAPZA1, CTD-2525I3.8, MMS22L, HTN1, TEX35, ZFYVE16, MCTP2, FABP7, ZBTB43, RIMKLB, CDK1, ZNF292, STMN1, FRK,
RP4-592A1.4, TOPORS, BNIP3L, RP11-153M7.3, SAR1B, SEPTIN7, AP002962.1, CHD1, ZNF134, CTD-2554C21.2, ZFP90, FZD3, EIF4E, PGAP1, TPH2, TRAF5, PRKD3, NBEAP1, VDAC3, BNIP3P26, TENT2, AC119403.1, ACRV1, FBXO4, EPPIN,
CFAP69, USP47, THOC2, OR4E2, ASB4, IFT74, KDM6A, ZBED5, ZNF518B, GU182353.1, KAT2B, IBTK, MIPOL1, RP11-526A4.1, ANKRD36C, DDX3Y, UBLCP1, ADNP, MDM4, DELEC1, MIER1, ANAPC4, HMGCS1, ELOVL2, CRIP1P4,
RP11-115A15.4, DCTN4, NXNL2, ATP10B, TRAPPC8, HNRNPH2, OR4D6, TMEM263, BRCA2, C18orf54, GNAI3, PTPRZ1, KCNE4, MTCO1P7, SLC22A25, DDX3X, CNOT2, RP1-76C18.1, LINC02898, TCF4, DCLRE1C, MAB21L3, PSG10P, ACSM2A, MRPS16P1,
LBR, RP11-749H20.3, FER, SPDYE18, CDH12P2, C1orf56, NHSL1, PTPRG, AC008565.1, MTERF1, RBL2, GPATCH2L, SOX6, WEE1, CYP4F25P, HLTF, ALDH9A1, PRR4, CPNE8, RBM22P1, SYNE2, CREB5, PGAM1P13, SMC3, METTL14,
SRGAP2, CALM2, BMS1P1, LCOR, ALPK1, ORC3, CCND2, RIMOC1, MMADHC, GEN1, TMF1, RP11-453N18.1, FANCM, SAR1A, RP11-342M3.2, GLIPR1L1, RP11-1267H10.3, MAP3K1, TCF12, DDX5, ZNF471, DUTP3, ETV5, CAPS2, ZC3H11D,
RHOJ, CLK1, RRM1, SF3B1, PRKD1, PAIP1, NDC80, MAGEB2, ZNF638, DMTF1, A1CF, PINLYP, LECT2, IFT81, HTN3, FANCB, BCLAF1, ZNF410, POC1B, SULT1C5P, ATOSA, TANC2, ESCO1, RARS1, TIGD1,
MTBP, GSG1, SLC5A9, TOP2B, EFCAB7, NPIPA7, OCLN, DYNC2H1, LYPD2, HSPE1-MOB4, FUT8, TACR3, ALG10B, SP3, CNOT9, OR2V2, LCLAT1, MTF2, RO60, JAKMIP2, TMEM212, AL023806.1, SLFN12L, RC3H2, KANSL1L,
RPAP2, DOK5, DUSP6, LRRC28, IDH1, NSUN7, ARL6IP1, POTEC, FCRL5, ESD, KIR3DX1, RP11-219H23.2, PUS7L, NBPF14, PPP1R12A, PSMA2, USPL1, RIF1, KDM5A, IAH1, GPBP1, GLYATL1, FSIP2, RNF217, ERGIC2
